phospholipid transport
Drosophila melanogaster, Gene Ontology annotations

The directed movement of phospholipids into, out of or within a cell, or between cells, by means of some agent such as a transporter or pore. Phospholipids are any lipids containing phosphoric acid as a mono- or diester.

Identifier: GO:0015914
Parent terms: is a lipid transport; is a organophosphate ester transport
Child terms with annotated genes: phospholipid translocation (19); intermembrane phospholipid transfer (1); ceramide 1-phosphate transport (2)
Aspect: biological process
Evidence codes: IBA biological aspect of ancestor; IDA direct assay; IEA electronic annotation; ISS sequence or structural similarity

Genes annotated directly (3):
- slmo (slowmo): involved in, IBA
- rdgB (retinal degeneration B): involved in, IDA PMID:22822086; IEA
- prel (preli-like): involved in, IBA

Genes annotated directly: involved in, IEA (12):
- ATP8A (ATPase 8A)
- ATP8B (ATPase 8B)
- CG31729 (uncharacterized protein)
- CG33298 (uncharacterized protein)
- CG4301 (uncharacterized protein)
- CG6565 (uncharacterized protein)
- CG9981 (uncharacterized protein)
- Mtp (Microsomal triacylglycerol transfer protein)
- rdgBbeta (rdgBbeta)
- vib (vibrator)
- Vps13 (Vacuolar protein sorting 13)
- Vps13D (Vacuolar protein sorting 13D)

Genes annotated directly: involved in, ISS (4):
- CG13893 (uncharacterized protein)
- CG32407 (uncharacterized protein)
- CG32485 (uncharacterized protein)
- Orp8 (Oxysterol-binding protein-related protein 8)

Further genes annotated to more specific terms (15):
- CG6938 (uncharacterized protein)
- scramb1 (scramblase 1)
- Tango5 (Transport and Golgi organization 5)
- Cdc50 (Cell division cycle 50)
- CG18635 (uncharacterized protein)
- CG10353 (uncharacterized protein)
- CG32087 (uncharacterized protein)
- subdued (subdued)
- CG32579 (uncharacterized protein)
- CG9084 (uncharacterized protein)
- CG13784 (uncharacterized protein)
- scramb2 (scramblase 2)
- Atg9 (Autophagy-related 9)
- CG6299 (uncharacterized protein)
- CG30392 (uncharacterized protein)
